Organism: Homo sapiens
Source: Harmonizome dataset HPO Gene-Disease Associations
Set type: phenotype
Association: gene-phenotype associations by mapping disease genes to disease phenotypes
Measurement: association by data aggregation

Genes (106):
DHODH, PHYH, PRKAR1A, RAB33B, NOG, DYM, PTHLH, GNAS, TRIP11, WNT7A, POC1A, TCTN3, HYLS1, ZBTB16, DYNC2H1, LRP4, WDR35, AMER1, GDF5, CANT1, SLX4, SALL4, ZIC3, RPS19, SOX9,
JAG1, SALL1, FGF10, TBX3, TRPS1, LIFR, HSPG2, PORCN, CHD7, AGPS, EZH2, EIF4A3, DCHS1, COL2A1, SMAD4, SH3PXD2B, RAD51C, B2M, ATR, RBPJ, EVC, SLC26A2, ADAMTSL2, COL11A1, PDE4D,
MATN3, BMPR1B, GNPAT, DDR2, GPC6, FGFR3, B3GLCT, ROR2, FAT4, IFT122, RBM10, INPPL1, GHR, IFT172, FLNB, HDAC4, NIPBL, NEK1, FGFR2, HOXD13, VPS13B, CHST3, FBN1, RECQL4, SEMA3E,
RMRP, TTC21B, ATP7A, KCNJ2, SHOX, GNPTAB, RPL26, FGFR1, LMBR1, NPR2, PIGT, PTH1R, FLNA, DYNC2I2, COMP, XYLT1, SMOC1, RNU4ATAC, HOXA13, CHSY1, SF3B4, B3GALT6, SIL1, GSC, SMARCA2,
IHH, EVC2, SCARF2, TBX5, COL11A2, DYNC2I1

Set: short long bone
One or more abnormally short long bone. (Human Phenotype Ontology, HP_0003026)
Link: http://compbio.charite.de/hpoweb/showterm?id=HP:0003026
